microRNA set: AGGUAGU
Species: Sus scrofa
Database: miEAA, miRBase Seed family mature

microRNAs (2):
- ssc-miR-196a
- ssc-miR-196b-5p
